Organism: Rattus norvegicus
Source: Alliance of Genome Resources disease annotations
Evidence codes: IEA electronic annotation

Associated genes (1):
- Pmp2 (peripheral myelin protein 2): implicated via orthology, IEA based on PMP2 (Hsa)

Disease: Charcot-Marie-Tooth disease type 1G
A Charcot-Marie-Tooth disease type 1 characterized by distal muscle weakness and atrophy with onset in the first or second decade of life that has material basis in heterozygous mutation in the PMP2 gene on chromosome 8q21.13.
Identifier: DOID:0111560
Synonyms: Charcot-Marie-Tooth disease, demyelinating, type 1G; Charcot-Marie-Tooth Disease Type IG; CMT1G; PMP2-related Charcot-Marie-Tooth disease type 1; PMP2-related Charcot-Marie-Tooth neuropathy type 1; PMP2-related CMT1
Parent terms: is a Charcot-Marie-Tooth disease type 1; is a autosomal dominant disease
